Organism: Xenopus tropicalis
Source: Alliance of Genome Resources disease annotations
Evidence codes: IEA electronic annotation

Associated genes (1):
- galm (galactose mutarotase (aldose 1-epimerase)): implicated via orthology, IEA based on GALM (Hsa)

Disease: galactosemia 4
A galactosemia characterized by persistent congenital galactosemia due to deficiency of the enzyme galactose mutarotase that has material basis in homozygous or compound heterozygous mutation in the GALM gene on chromosome 2p22.
Identifier: DOID:0060969
Synonyms: GALAC4; galactosemia IV; galactosemia type 4; galactose mutarotase deficiency; GALM deficiency; GALM-RELATED CONDITION
Parent terms: is a galactosemia
